Organism: Homo sapiens
Source: Probes & Drugs

Targets (8):
- ALDH1A1 (aldehyde dehydrogenase 1 family member A1): biochemical pActivity 4.35
- ALPL (alkaline phosphatase, biomineralization associated): inhibitor
- AMPC: biochemical pActivity 6.2
- KCNJ2 (potassium inwardly rectifying channel subfamily J member 2): blocker
- LMNA (lamin A/C): biochemical pActivity 5.6
- NFO: biochemical pActivity 5.3
- PMP22 (peripheral myelin protein 22): biochemical pActivity 4.02
- PTPN11 (protein tyrosine phosphatase non-receptor type 11): biochemical pActivity 5.1

Compound: TETRAMISOLE
